Relations of Homo sapiens FA2H in MSigDB transcription factor motif sets, through Pathway Commons

FA2H has its expression controlled by AR; MYOD1; TCF3; ZEB1.